Organism: Homo sapiens
Source: Harmonizome dataset TISSUES Text-mining Tissue Protein Expression Evidence Scores
Set type: tissue
Association: protein-tissue associations from automated text-mining of biomedical literature
Measurement: association by text-mining

Genes (106):
- RASIP1 (Ras interacting protein 1)
- TAL1 (TAL bHLH transcription factor 1, erythroid differentiation factor)
- HEY2 (hes related family bHLH transcription factor with YRPW motif 2)
- VEGFA (vascular endothelial growth factor A)
- FLT1 (fms related receptor tyrosine kinase 1)
- ARHGEF15 (Rho guanine nucleotide exchange factor 15)
- EGFL7 (EGF like domain multiple 7)
- CDH5 (cadherin 5)
- ARHGAP29 (Rho GTPase activating protein 29)
- KCTD13 (potassium channel tetramerization domain containing 13)
- CD34 (CD34 molecule)
- KDR (kinase insert domain receptor)
- EGFL8 (EGF like domain multiple 8)
- KCTD10 (potassium channel tetramerization domain containing 10)
- LMO2 (LIM domain only 2)
- PROM1 (prominin 1)
- LCLAT1 (lysocardiolipin acyltransferase 1)
- FGF2 (fibroblast growth factor 2)
- RHOJ (ras homolog family member J)
- KRT33A (keratin 33A)
- OSR1 (odd-skipped related transcription factor 1)
- RSPO3 (R-spondin 3)
- HIPK1 (homeodomain interacting protein kinase 1)
- GIPC1 (GIPC PDZ domain containing family member 1)
- SNRK (SNF related kinase)
- FOXF1 (forkhead box F1)
- VWF (von Willebrand factor)
- GATA2 (GATA binding protein 2)
- HBA1 (hemoglobin subunit alpha 1)
- TIE1 (tyrosine kinase with immunoglobulin like and EGF like domains 1)
- HBA2 (hemoglobin subunit alpha 2)
- MTA3 (metastasis associated 1 family member 3)
- FLT4 (fms related receptor tyrosine kinase 4)
- PLXNB2 (plexin B2)
- CXCL12 (C-X-C motif chemokine ligand 12)
- HEXIM1 (HEXIM P-TEFb complex subunit 1)
- ESAM (endothelial cell adhesion molecule)
- ETV2 (ETS variant transcription factor 2)
- SEMA3E (semaphorin 3E)
- FOXRED1 (FAD dependent oxidoreductase domain containing 1)
- AMOT (angiomotin)
- NRP1 (neuropilin 1)
- FOXD2 (forkhead box D2)
- PLXND1 (plexin D1)
- ADD2 (adducin 2)
- NOTCH1 (notch receptor 1)
- MCAM (melanoma cell adhesion molecule)
- LBX1 (ladybird homeobox 1)
- DUSP5 (dual specificity phosphatase 5)
- MYH10 (myosin heavy chain 10)
- VEZF1 (vascular endothelial zinc finger 1)
- FN1 (fibronectin 1)
- ROBO4 (roundabout guidance receptor 4)
- HOXB5 (homeobox B5)
- SOX18 (SRY-box transcription factor 18)
- PTPRO (protein tyrosine phosphatase receptor type O)
- PROX1 (prospero homeobox 1)
- PDGFB (platelet derived growth factor subunit B)
- MESP1 (mesoderm posterior bHLH transcription factor 1)
- HHEX (hematopoietically expressed homeobox)
- TWIST2 (twist family bHLH transcription factor 2)
- SEMA3A (semaphorin 3A)
- VEGFC (vascular endothelial growth factor C)
- PINX1 (PIN2 (TERF1) interacting telomerase inhibitor 1)
- RAC3 (Rac family small GTPase 3)
- RAC1 (Rac family small GTPase 1)
- STX3 (syntaxin 3)
- GLB1 (galactosidase beta 1)
- RASD1 (ras related dexamethasone induced 1)
- F8 (coagulation factor VIII)
- BMP4 (bone morphogenetic protein 4)
- FBLN1 (fibulin 1)
- ALDH1A2 (aldehyde dehydrogenase 1 family member A2)
- CDC42 (cell division cycle 42)
- SPHK2 (sphingosine kinase 2)
- ACD (ACD shelterin complex subunit and telomerase recruitment factor)
- ARHGAP1 (Rho GTPase activating protein 1)
- JUNB (JunB proto-oncogene, AP-1 transcription factor subunit)
- KRT13 (keratin 13)
- HBE1 (hemoglobin subunit epsilon 1)
- GFAP (glial fibrillary acidic protein)
- ETS2 (ETS proto-oncogene 2, transcription factor)
- NCOA2 (nuclear receptor coactivator 2)
- NR2F2 (nuclear receptor subfamily 2 group F member 2)
- PGF (placental growth factor)
- PAX2 (paired box 2)
- ENAM (enamelin)
- NRP2 (neuropilin 2)
- EFNB2 (ephrin B2)
- ITGAV (integrin subunit alpha V)
- FBN2 (fibrillin 2)
- HEY1 (hes related family bHLH transcription factor with YRPW motif 1)
- FES (FES proto-oncogene, tyrosine kinase)
- VEGFB (vascular endothelial growth factor B)
- EPHB4 (EPH receptor B4)
- APLNR (apelin receptor)
- FGF9 (fibroblast growth factor 9)
- PITX1 (paired like homeodomain 1)
- ADO (2-aminoethanethiol dioxygenase)
- PSMA7 (proteasome 20S subunit alpha 7)
- RUNX1 (RUNX family transcription factor 1)
- PITX2 (paired like homeodomain 2)
- WT1 (WT1 transcription factor)
- CRK (CRK proto-oncogene, adaptor protein)
- CLDN3 (claudin 3)
- SEBOX (SEBOX homeobox)

Gene list: angioblast
The mesenchymal tissue of the embryo from which the blood cells and blood vessels differentiate. (BRENDA Tissue and Enzyme Source Ontology, BTO_0004985)
